Phenotype: autophagy: decreased (part 2 of 2)
Species: Saccharomyces cerevisiae S288C
Database: Saccharomyces Genome Database phenotype annotations
Description: The delivery and degradation of autophagy markers to the vacuole via the autophagic pathway.
Child terms with annotated genes: autophagy: decreased (sirolimus) (49); autophagy: decreased (antimycin A) (1); autophagy: decreased (zinc dichloride) (1)

Genes whose perturbation gives this phenotype, continued:
- NFT1 (putative multidrug transporter NFT1): null, classical genetics, autophagy assayed by delivery of cytoplasmic Pho8p to vacuole; slight decrease; autophagy is normal  PMID:19793921
- NPR2 (nitrogen permease regulating protein NPR2): null, classical genetics, nitrogen starvation, Atg8p is blocked in the cytoplasm, rather than being localized to the vacuole after nitrogen starvat PMID:21454883; null, classical genetics, amino acid starvation with galactose carbon source, autophagic flux measured by the ratio of free GFP (resulting from autophagic degradation of Atg8p-GF PMID:21468027; null, classical genetics, nitrogen starvation, defective nitrogen-starvation-induced autophagy, assayed using an ALP-based assay to assess delivery PMID:25046117
- NPR3 (Npr3p): null, classical genetics, nitrogen starvation, Atg8p is equally distributed between the vacuole and cytoplasm, rather than being exclusively locali PMID:21454883; null, classical genetics, nitrogen starvation, defective nitrogen-starvation-induced autophagy, assayed using an ALP-based assay to assess delivery PMID:25046117
- OPI3 (bifunctional phosphatidyl-N-methylethanolamine N-methyltransferase/phosphatidyl-N-dimethylethanolamine N-methyltransferase): null, classical genetics, nitrogen starvation, defective starvation induced bulk autophagy, based on reduced vacuolar delivery and cleavage of GFP- PMID:36300838
- PBS2 (mitogen-activated protein kinase kinase PBS2): null, classical genetics, nitrogen starvation, decreased macroautophagy during nitrogen starvation based on reduced cleavage of GFP-Atg8 assay and  PMID:40524543
- PEP4 (proteinase A): null, classical genetics, nitrogen starvation, decreased degradation of Atg8p upon nitrogen starvation, a marker of nonselective autophagy PMID:27442630; null, classical genetics, glucose-containing nitrogen starvation media, decreased but incomplete block in bulk autophagy, visualized by a reduction in the processing of (GF PMID:32240040
- PET111 (Pet111p): null, classical genetics, amino acid starvation with acetate (non-fermentable) carbon , autophagic flux measured by the ratio of free GFP (resulting from autophagic degradation of Atg8p-GF PMID:21468027
- PET122 (Pet122p): null, classical genetics, amino acid starvation with acetate (non-fermentable) carbon , autophagic flux measured by the ratio of free GFP (resulting from autophagic degradation of Atg8p-GF PMID:21468027
- PFY1 (profilin): repressible, large-scale survey, nitrogen starvation, impaired nitrogen starvation-induced autophagy via reduced vacuolar localization of GFP-Atg8 and def PMID:39988731
- PIK1 (1-phosphatidylinositol 4-kinase): null, classical genetics, elevated temperature (37°C), autophagy assayed by delivery of cytoplasmic Pho8p to vacuole PMID:22977244
- PIL1 (lipid-binding protein PIL1): null, classical genetics, nitrogen starvation, significant decrease in bulk autophagy based on vacuolar delivery and processing of GFP-Atg8 to gene PMID:36162502
- PMR1 (Ca(2+)/Mn(2+)-transporting P-type ATPase PMR1): null, classical genetics, autophagy assayed by delivery of cytoplasmic Pho8p to vacuole; slight decrease; autophagy is normal  PMID:19793921
- PNP1 (purine-nucleoside phosphorylase): null, classical genetics, nitrogen starvation PMID:22311637
- PRP6 (U4/U6-U5 snRNP complex subunit PRP6): repressible, large-scale survey, nitrogen starvation, impaired nitrogen starvation-induced autophagy via reduced vacuolar localization of GFP-Atg8 and def PMID:39988731
- RGD1 (GTPase-activating protein RGD1): null, classical genetics, nitrogen starvation, defective in bulk autophagy based on reduced cleavage of GFP-Atg8 after N starvation; ratio between  PMID:40365021
- RHB1 (putative GTPase RHB1): null, classical genetics, nitrogen starvation PMID:22311637
- RIM101 (alkaline-responsive transcriptional regulator RIM101): null, classical genetics, nitrogen starvation PMID:25660547
- RIM15 (protein kinase RIM15): null, classical genetics, nitrogen starvation PMID:25660547
- RPA135 (DNA-directed RNA polymerase I core subunit RPA135): repressible, large-scale survey, nitrogen starvation, impaired nitrogen starvation-induced autophagy via reduced vacuolar localization of GFP-Atg8 and def PMID:39988731
- RPF1 (rRNA-binding ribosome biosynthesis protein RPF1): repressible, large-scale survey, nitrogen starvation, impaired nitrogen starvation-induced autophagy via reduced vacuolar localization of GFP-Atg8 and def PMID:39988731
- RPH1 (Rph1p): overexpression, classical genetics, nitrogen starvation, decreased autophagic flux and decreased autophagic bodies accumulation PMID:25660547
- RPL14A (60S ribosomal protein eL14 RPL14A): null, classical genetics, severe decrease; autophagy assayed by delivery of cytoplasmic Pho8p to vacuole PMID:19793921
- RPL15B (60S ribosomal protein eL15 RPL15B): null, classical genetics, autophagy assayed by delivery of cytoplasmic Pho8p to vacuole; slight decrease; autophagy is normal  PMID:19793921
- RPL18A (60S ribosomal protein eL18 RPL18A): repressible, large-scale survey, nitrogen starvation, impaired nitrogen starvation-induced autophagy via reduced vacuolar localization of GFP-Atg8 and def PMID:39988731
- RPO26 (DNA-directed RNA polymerase core subunit RPO26): repressible, large-scale survey, nitrogen starvation, impaired nitrogen starvation-induced autophagy via reduced vacuolar localization of GFP-Atg8 and def PMID:39988731
- SEC12 (Sar family guanine nucleotide exchange factor SEC12): conditional, classical genetics, elevated temperature (34°C), measured by Pho8-Delta60p activity PMID:11694599
- SEC15 (Rab GTPase-binding exocyst subunit SEC15): repressible, large-scale survey, nitrogen starvation, impaired nitrogen starvation-induced autophagy via reduced vacuolar localization of GFP-Atg8 and def PMID:39988731
- SEC16 (COPII coat assembly protein SEC16): conditional, classical genetics, elevated temperature (34°C), measured by Pho8-Delta60p activity PMID:11694599; reduction of function, classical genetics, nitrogen starvation media | elevated temperature (37°C), reduction in the cleavage of Pgk1-GFP, normally processed after delivery to the vacuole by the autop PMID:31851588
- SEC18 (AAA family ATPase SEC18): repressible, large-scale survey, nitrogen starvation, impaired nitrogen starvation-induced autophagy via reduced vacuolar localization of GFP-Atg8 and def PMID:39988731
- SEC2 (guanine nucleotide exchange factor SEC2): conditional, classical genetics, elevated temperature (37°C) PMID:20444978
- SEC23 (GTPase-activating protein SEC23): conditional, classical genetics, elevated temperature (34°C), measured by Pho8-Delta60p activity PMID:11694599
- SEC24 (COPII subunit SEC24): conditional, classical genetics, elevated temperature (34°C), measured by Pho8-Delta60p activity PMID:11694599; repressible, large-scale survey, nitrogen starvation, impaired nitrogen starvation-induced autophagy via reduced vacuolar localization of GFP-Atg8 and def PMID:39988731
- SEC4 (Rab family GTPase SEC4): conditional, classical genetics, elevated temperature (34°C) PMID:20444978; overexpression, classical genetics PMID:20444978
- SEC8 (exocyst subunit SEC8): conditional, classical genetics, nitrogen starvation | elevated temperature (37°C), reduction in autophagy based on a lack of accumulation of free GFP in cells expressing GFP-Atg8 afte PMID:31103773
- SNF1 (AMP-activated serine/threonine-protein kinase catalytic subunit SNF1): null, classical genetics, synthetic complete medium (transition from exponential to st, autophagy assayed by delivery of cytoplasmic Pho8p to vacuole PMID:11486014
- SNO4 (glutathione-independent methylglyoxalase family protein): null, classical genetics, reduced autophagy in response to carbon starvation PMID:24706893
- SOD1 (superoxide dismutase SOD1): null, classical genetics, nitrogen starvation, decrease in the hydrolysis of GFP from Atg8p using a Atg8p-GFP reporter PMID:27656112
- SOD2 (superoxide dismutase SOD2): overexpression, classical genetics, glucose-starvation, reduction in glucose starvation induced autophagic activity in the overexpressor, based on a decreas PMID:34257045
- SPC34 (Spc34p): repressible, large-scale survey, nitrogen starvation, impaired nitrogen starvation-induced autophagy via reduced vacuolar localization of GFP-Atg8 and def PMID:39988731
- SPE1 (ornithine decarboxylase SPE1): null, classical genetics, nitrogen starvation, reduced autophagy induction in response to nitrogen starvation in the null mutant, based on vacuolar PMID:39117797
- STT4 (1-phosphatidylinositol 4-kinase STT4): conditional, classical genetics, elevated temperature (37°C), autophagy assayed by vacuolar processing of autophagosome-associated GFP-Atg8p, or by delivery of cy PMID:22977244
- TAF10 (Taf10p): repressible, large-scale survey, nitrogen starvation, impaired nitrogen starvation-induced autophagy via reduced vacuolar localization of GFP-Atg8 and def PMID:39988731
- TAF13 (Taf13p): repressible, large-scale survey, nitrogen starvation, impaired nitrogen starvation-induced autophagy via reduced vacuolar localization of GFP-Atg8 and def PMID:39988731
- TAF5 (chromatin modification protein): repressible, large-scale survey, nitrogen starvation, impaired nitrogen starvation-induced autophagy via reduced vacuolar localization of GFP-Atg8 and def PMID:39988731
- TEF4 (translation elongation factor EF1B gamma): null, classical genetics, nitrogen starvation PMID:22311637
- TIP20 (Tip20p): conditional, classical genetics, nitrogen starvation | elevated temperature (37°C), partial block in autophagy; decreased delivery of GFP-Atg8 to the vacuole, and processing of GFP-Atg PMID:30837368; repressible, large-scale survey, nitrogen starvation, impaired nitrogen starvation-induced autophagy via reduced vacuolar localization of GFP-Atg8 and def PMID:39988731
- TPK2 (cAMP-dependent protein kinase catalytic subunit TPK2): null, classical genetics, significant reduction in both the proteolysis of GFP-Atg8 using the GFP liberation assay and in the  PMID:36167807
- TPS1 (alpha,alpha-trehalose-phosphate synthase (UDP-forming) TPS1): null, classical genetics, galactose-containing nitrogen starvation media, minor defect in bulk autophagy relative to wt in galactose-containing nitrogen starvation media, ass PMID:32240040; null, classical genetics, glucose-containing nitrogen starvation media, significant loss of trehalose accumulation after nitrogen starvation PMID:32240040
- TPS2 (trehalose-phosphatase TPS2): null, classical genetics, galactose-containing nitrogen starvation media, significant defect in bulk autophagy similar to glucose-containing nitrogen starvation media, assaye PMID:32240040; null, classical genetics, glucose-containing nitrogen starvation media, significant defect in bulk autophagy, assayed by activation of pho80delta60 following vacuolar deliv PMID:32240040
- TRS20 (TRAPP subunit TRS20): repressible, large-scale survey, nitrogen starvation, impaired nitrogen starvation-induced autophagy via reduced vacuolar localization of GFP-Atg8 and def PMID:39988731
- TRS23 (TRAPP subunit TRS23): repressible, large-scale survey, nitrogen starvation, impaired nitrogen starvation-induced autophagy via reduced vacuolar localization of GFP-Atg8 and def PMID:39988731
- TRS31 (TRAPP subunit TRS31): repressible, large-scale survey, nitrogen starvation, impaired nitrogen starvation-induced autophagy via reduced vacuolar localization of GFP-Atg8 and def PMID:39988731
- TRS33 (Trs33p): null, classical genetics, nitrogen starvation, mild autophagy defect based on reduced viability, alkaline phosphatase activity, GFP-Atg8p and Ape1p PMID:27672095
- TRS85 (Trs85p): null, classical genetics, nitrogen starvation, autophagy defect based on viability, alkaline phosphatase activity, GFP-Atg8p and Ape1p processing;  PMID:27672095
- VAC8 (protein anchor VAC8): null, classical genetics, nitrogen starvation + 1 mM PMSF, autophagy slightly decreased; assayed by delivery of cytoplasmic Pho8p to vacuole PMID:10837477
- VPS1 (dynamin-like GTPase VPS1): null, classical genetics PMID:37060997; reduction of function, classical genetics PMID:37060997
- VPS13 (membrane morphogenesis protein VPS13): null, classical genetics, nitrogen starvation, minor, 24% reduction in bulk autophagy, based on vacuolar delivery and activation of the cytoplasmic PMID:32690699
- VPS34 (phosphatidylinositol 3-kinase VPS34): activation, classical genetics, nitrogen starvation, inhibits a late step in autophagy, based on reduced vacuolar delivery and degradation of Atg8-PE, de PMID:33237833
- VPS35 (retromer subunit VPS35): null, classical genetics, nitrogen starvation PMID:22311637
- VPS36 (ESCRT-II subunit protein VPS36): null, systematic mutation set PMID:17428789; null, classical genetics, autophagy assayed by delivery of cytoplasmic Pho8p to vacuole; severe decrease in autophagy; cvt pat PMID:19793921
- VPS38 (Vps38p): null, classical genetics, potassium starvation, vacuolar processing of GFP-Atg8 is decreased relative to wt after 6 hours of potassium starvation PMID:32788210
- VPS4 (AAA family ATPase VPS4): null, systematic mutation set PMID:17428789
- VPS51 (Vps51p): null, classical genetics, nitrogen starvation, autophagy assayed by delivery of cytoplasmic Pho8p to vacuole PMID:12446664
- VPS52 (Vps52p): null, classical genetics, nitrogen starvation, autophagy assayed by delivery of cytoplasmic Pho8p to vacuole PMID:12446664
- WHI5 (transcriptional repressor WHI5): null, classical genetics, nitrogen starvation, defective in bulk autophagy based on reduced cleavage of GFP-Atg8 after N starvation; ratio between  PMID:40365021; reduction of function, classical genetics, nitrogen starvation, Atg1p-phosphorylation site mutant is defective in bulk autophagy based on reduced cleavage of GFP-At PMID:40365021
- YIL165C (uncharacterized protein): null, classical genetics, slight decrease; similar result seen in S288C strain background; autophagy assayed by delivery of cy PMID:19793921
- YKT6 (palmitoyltransferase YKT6): repressible, large-scale survey, nitrogen starvation, impaired nitrogen starvation-induced autophagy via reduced vacuolar localization of GFP-Atg8 and def PMID:39988731
- YPT1 (Rab family GTPase YPT1): repressible, large-scale survey, nitrogen starvation, impaired nitrogen starvation-induced autophagy via reduced vacuolar localization of GFP-Atg8 and def PMID:39988731
- YPT6 (Rab family GTPase YPT6): null, classical genetics, nitrogen starvation | elevated temperature (37°C), significant decrease in autophagy, assayed by vacuolar Pho8-Delta60p activity PMID:27462928

Further genes annotated to more specific terms (26):
- APQ12 (Apq12p)
- ATG10 (E2-like conjugating enzyme)
- ATG14 (Atg14p)
- ATG2 (Atg2p)
- ATG5 (Atg5p)
- CCZ1 (Ccz1p)
- CDC14 (phosphoprotein phosphatase CDC14)
- DEP1 (Rpd3L histone deacetylase complex subunit DEP1)
- DID4 (ESCRT-III subunit protein DID4)
- PLC1 (phosphatidylinositol phospholipase C)
- PPZ1 (salt homeostasis regulator)
- SCS2 (phosphatidylinositol-binding protein SCS2)
- SCS22 (phospholipid metabolism-regulating protein SCS22)
- SHP1 (protein phosphatase regulator SHP1)
- SLM4 (Slm4p)
- SST2 (GTPase-activating protein SST2)
- STE20 (mitogen-activated protein kinase kinase kinase kinase STE20)
- VAM10 (Vam10p)
- VAM3 (SNAP receptor VAM3)
- VAM7 (Vam7p)
- VPS16 (tethering complex subunit VPS16)
- VPS30 (beclin 1)
- VPS5 (sorting nexin 1)
- VPS8 (CORVET complex membrane-binding subunit VPS8)
- YPT7 (Rab family GTPase YPT7)
- ZUO1 (zuotin)
